Phenotype: resistance to chemicals: decreased (fluconazole) (part 1 of 2)
Species: Saccharomyces cerevisiae S288C
Database: Saccharomyces Genome Database phenotype annotations
Parent terms: is a resistance to chemicals: decreased

Genes whose perturbation gives this phenotype (620):
- AAG1: overexpression, systematic mutation set, exacerbates toxicity PMID:27693355
- ABP1: overexpression, systematic mutation set, exacerbates toxicity PMID:27693355
- ACE2: null, systematic mutation set PMID:21179023
- ACF4: overexpression, systematic mutation set, exacerbates toxicity PMID:27693355
- ACK1 (Ack1p): overexpression, systematic mutation set, exacerbates toxicity PMID:27693355
- ACS2: overexpression, systematic mutation set, exacerbates toxicity PMID:27693355
- ACT1: null, heterozygous diploid, systematic mutation set PMID:24360837
- ADR1: overexpression, systematic mutation set, exacerbates toxicity PMID:27693355
- AFI1: overexpression, systematic mutation set, exacerbates toxicity PMID:27693355
- AFT1: overexpression, systematic mutation set, exacerbates toxicity PMID:27693355
- AFT2: overexpression, systematic mutation set, exacerbates toxicity PMID:27693355
- AGC1: null, heterozygous diploid, systematic mutation set PMID:24360837
- AGE2: null, systematic mutation set PMID:21179023
- AGP1: null, systematic mutation set PMID:21179023
- ALG8: overexpression, systematic mutation set, exacerbates toxicity PMID:27693355
- ALY1: overexpression, systematic mutation set, exacerbates toxicity PMID:27693355
- AMN1: overexpression, systematic mutation set, exacerbates toxicity PMID:27693355; null, classical genetics, null mutant is sensitized to fluconazole; exponential growth rate is unaffected but the null mutant  PMID:35361876
- ANY1: overexpression, systematic mutation set, exacerbates toxicity PMID:27693355
- APL1: reduction of function, systematic mutation set PMID:34663920
- APL5: null, systematic mutation set PMID:21179023
- APM4: null, systematic mutation set PMID:21179023
- ARC18: null, systematic mutation set PMID:21179023
- ARF1: null, systematic mutation set PMID:21179023
- ARK1: overexpression, systematic mutation set, exacerbates toxicity PMID:27693355
- ARP1: null, systematic mutation set PMID:21179023
- ART5: overexpression, systematic mutation set, exacerbates toxicity PMID:27693355
- ARV1: null, systematic mutation set, weak sensitivity PMID:14661025; null, classical genetics, hypersusceptible PMID:32678853; reduction of function, classical genetics, hypersusceptible PMID:32678853
- ASE1: null, systematic mutation set PMID:21179023
- ASK10: null, systematic mutation set PMID:21179023; overexpression, systematic mutation set, exacerbates toxicity PMID:27693355
- ASM4: overexpression, systematic mutation set, exacerbates toxicity PMID:27693355
- ATO3: null, systematic mutation set PMID:21179023
- ATR2 (Atr2p): overexpression, systematic mutation set, exacerbates toxicity PMID:27693355
- AVT6: overexpression, systematic mutation set, exacerbates toxicity PMID:27693355
- AZF1: overexpression, systematic mutation set, exacerbates toxicity PMID:27693355
- AZR1: null, classical genetics PMID:11113970
- BAS1 (Bas1p): overexpression, systematic mutation set, exacerbates toxicity PMID:27693355
- BBP1 (Bbp1p): overexpression, systematic mutation set, exacerbates toxicity PMID:27693355
- BCK1: null, systematic mutation set PMID:21179023
- BCK2: overexpression, systematic mutation set, exacerbates toxicity PMID:27693355
- BDF1: overexpression, systematic mutation set, exacerbates toxicity PMID:27693355
- BEM2: null, systematic mutation set, weak sensitivity PMID:14661025; null, systematic mutation set PMID:21179023
- BEM3: overexpression, systematic mutation set, exacerbates toxicity PMID:27693355
- BFA1: null, systematic mutation set PMID:21179023
- BIK1: overexpression, systematic mutation set, exacerbates toxicity PMID:27693355
- BIM1: overexpression, systematic mutation set, exacerbates toxicity PMID:27693355
- BIO2: overexpression, systematic mutation set, exacerbates toxicity PMID:27693355
- BMH1: null, systematic mutation set PMID:21179023; null, heterozygous diploid, systematic mutation set PMID:24360837; null, classical genetics PMID:32641451
- BMH2 (14-3-3 family protein BMH2): null, systematic mutation set PMID:21179023
- BNI4: overexpression, systematic mutation set, exacerbates toxicity PMID:27693355
- BOI2: overexpression, systematic mutation set, exacerbates toxicity PMID:27693355
- BOR1: overexpression, systematic mutation set, exacerbates toxicity PMID:27693355
- BRE1 (E3 ubiquitin-protein ligase BRE1): null, systematic mutation set, weak sensitivity PMID:14661025
- BRE5: null, systematic mutation set PMID:21179023
- BRL1: conditional, classical genetics, permissive temperature (30°C), similar results with brl1-2 PMID:26432634
- BRO1: overexpression, systematic mutation set, exacerbates toxicity PMID:27693355
- BRR6: conditional, classical genetics, permissive temperature (30°C) PMID:26432634
- BSD2: null, systematic mutation set, weak sensitivity PMID:14661025
- BUB2: null, systematic mutation set PMID:21179023
- BUD14: null, systematic mutation set PMID:21179023
- BUD2: overexpression, systematic mutation set, exacerbates toxicity PMID:27693355
- BUD27: overexpression, systematic mutation set, exacerbates toxicity PMID:27693355
- BUD3: null, systematic mutation set PMID:21179023
- BUD8 (Bud8p): null, systematic mutation set PMID:21179023
- CAF120: null, systematic mutation set PMID:21179023
- CAF40: null, systematic mutation set PMID:21179023
- CAJ1: null, systematic mutation set PMID:21179023; null, classical genetics, null mutant displays increased sensitivity to fluconazole PMID:39289920
- CAP1: null, systematic mutation set PMID:21179023
- CAP2: null, systematic mutation set PMID:21179023
- CAT8: overexpression, systematic mutation set, exacerbates toxicity PMID:27693355
- CBF2: overexpression, systematic mutation set, exacerbates toxicity PMID:27693355
- CCC1: overexpression, systematic mutation set, exacerbates toxicity PMID:27693355
- CDC10: null, systematic mutation set, strong sensitivity PMID:14661025
- CDC12: overexpression, systematic mutation set, exacerbates toxicity PMID:27693355
- CDC13 (telomere-binding protein CDC13): overexpression, systematic mutation set, exacerbates toxicity PMID:27693355
- CDC4: overexpression, systematic mutation set, exacerbates toxicity PMID:27693355
- CDC5: overexpression, systematic mutation set, exacerbates toxicity PMID:27693355
- CDC6: overexpression, systematic mutation set, exacerbates toxicity PMID:27693355
- CDH1 (Cdh1p): overexpression, systematic mutation set, exacerbates toxicity PMID:27693355
- CEX1: overexpression, systematic mutation set, exacerbates toxicity PMID:27693355
- CGR1: null, systematic mutation set PMID:21179023
- CHA1: overexpression, systematic mutation set, exacerbates toxicity PMID:27693355
- CHD1: null, systematic mutation set PMID:21179023; reduction of function, systematic mutation set PMID:34663920
- CHO2: overexpression, systematic mutation set, exacerbates toxicity PMID:27693355
- CHS1: overexpression, systematic mutation set, exacerbates toxicity PMID:27693355
- CIN5: overexpression, systematic mutation set, exacerbates toxicity PMID:27693355
- CLA4: overexpression, systematic mutation set, exacerbates toxicity PMID:27693355
- CLB1: null, systematic mutation set PMID:21179023
- CLB2: overexpression, systematic mutation set, exacerbates toxicity PMID:27693355
- CLB3: null, systematic mutation set PMID:21179023; overexpression, systematic mutation set, exacerbates toxicity PMID:27693355
- CLB4: null, systematic mutation set PMID:21179023
- CLB5: overexpression, systematic mutation set, exacerbates toxicity PMID:27693355
- CLB6: overexpression, systematic mutation set, exacerbates toxicity PMID:27693355
- CLN2: null, systematic mutation set PMID:21179023; overexpression, systematic mutation set, exacerbates toxicity PMID:27693355
- CLN3: overexpression, systematic mutation set, exacerbates toxicity PMID:27693355
- CMP2: null, systematic mutation set PMID:21179023
- CNE1: null, systematic mutation set PMID:21179023
- COM2: overexpression, systematic mutation set, exacerbates toxicity PMID:27693355
- COQ1: null, heterozygous diploid, systematic mutation set PMID:24360837
- COQ4: overexpression, systematic mutation set, exacerbates toxicity PMID:27693355
- CPR6: null, systematic mutation set PMID:21179023
- CQD2: overexpression, systematic mutation set, exacerbates toxicity PMID:27693355
- CRD1: null, classical genetics PMID:17702459
- CRM1: overexpression, systematic mutation set, exacerbates toxicity PMID:27693355
- CSC1: overexpression, systematic mutation set, exacerbates toxicity PMID:27693355
- CSE2: null, systematic mutation set PMID:21179023
- CSI2: overexpression, systematic mutation set, exacerbates toxicity PMID:27693355
- CSR2: overexpression, systematic mutation set, exacerbates toxicity PMID:27693355
- CWH41: null, systematic mutation set PMID:21179023
- DAP1: null, classical genetics PMID:12684380; null, systematic mutation set, moderate sensitivity PMID:14661025; null, homozygous diploid, systematic mutation set PMID:24360837
- DAT1: overexpression, systematic mutation set, exacerbates toxicity PMID:27693355
- DBP1: overexpression, systematic mutation set, exacerbates toxicity PMID:27693355
- DBP3: overexpression, systematic mutation set, exacerbates toxicity PMID:27693355
- DBR1: null, systematic mutation set PMID:21179023
- DDE1: null, systematic mutation set, moderate sensitivity PMID:14661025; null, homozygous diploid, systematic mutation set PMID:24360837
- DMA1: overexpression, systematic mutation set, exacerbates toxicity PMID:27693355
- DPB3: null, systematic mutation set PMID:21179023
- DRE2: overexpression, systematic mutation set, exacerbates toxicity PMID:27693355
- DRS2: null, systematic mutation set, strong sensitivity PMID:14661025
- DST1: null, systematic mutation set PMID:21179023
- DUR12: overexpression, systematic mutation set, exacerbates toxicity PMID:27693355
- EAF1: null, systematic mutation set PMID:21179023
- EAF6: null, systematic mutation set PMID:21179023
- ECM22: null, classical genetics PMID:18675371; overexpression, systematic mutation set, exacerbates toxicity PMID:27693355; reduction of function, systematic mutation set PMID:34663920
- ECM23: overexpression, systematic mutation set, exacerbates toxicity PMID:27693355
- ECM25 (Ecm25p): overexpression, systematic mutation set, exacerbates toxicity PMID:27693355
- EDE1: null, systematic mutation set PMID:21179023
- ELA1: null, heterozygous diploid, systematic mutation set PMID:24360837; null, homozygous diploid, systematic mutation set PMID:24360837
- ELM1: null, systematic mutation set PMID:21179023
- ELP3: null, systematic mutation set PMID:21179023
- EMC5: null, systematic mutation set, weak sensitivity PMID:14661025; null, systematic mutation set PMID:21179023
- EMP46: null, systematic mutation set, moderate sensitivity PMID:14661025; null, homozygous diploid, systematic mutation set PMID:24360837
- ERG11: null, heterozygous diploid, systematic mutation set PMID:24360837; repressible, classical genetics PMID:26956608
- ERG4: null, systematic mutation set, strong sensitivity PMID:14661025
- ERG5: null, systematic mutation set, weak sensitivity PMID:14661025; null, systematic mutation set PMID:21179023; null, classical genetics PMID:29263028
- ESC1: null, systematic mutation set PMID:21179023
- ESL2: overexpression, systematic mutation set, exacerbates toxicity PMID:27693355
- ETR1: null, homozygous diploid, systematic mutation set PMID:24360837
- FAR3: null, systematic mutation set PMID:21179023
- FAT1: overexpression, systematic mutation set, exacerbates toxicity PMID:27693355
- FEN2: null, systematic mutation set, moderate sensitivity PMID:14661025
- FHL1: overexpression, systematic mutation set, exacerbates toxicity PMID:27693355
- FKH1: overexpression, systematic mutation set, exacerbates toxicity PMID:27693355
- FKH2: overexpression, systematic mutation set, exacerbates toxicity PMID:27693355
- FLR1 (Flr1p): null, classical genetics PMID:10572257
- FPK1 (serine/threonine protein kinase FPK1): null, systematic mutation set PMID:21179023; null, heterozygous diploid, systematic mutation set PMID:24360837
- FPR1: null, systematic mutation set PMID:21179023
- FRE1: overexpression, systematic mutation set, exacerbates toxicity PMID:27693355
- FRE2: overexpression, systematic mutation set, exacerbates toxicity PMID:27693355
- FRE3: overexpression, systematic mutation set, exacerbates toxicity PMID:27693355
- FRE6: overexpression, systematic mutation set, exacerbates toxicity PMID:27693355
- FRE8: overexpression, systematic mutation set, exacerbates toxicity PMID:27693355
- FRK1: overexpression, systematic mutation set, exacerbates toxicity PMID:27693355
- GAC1: null, systematic mutation set PMID:21179023
- GAL11: null, systematic mutation set, strong sensitivity PMID:14661025
- GAL4: overexpression, systematic mutation set, exacerbates toxicity PMID:27693355
- GCN4: overexpression, systematic mutation set, exacerbates toxicity PMID:27693355
- GEF1: overexpression, systematic mutation set, exacerbates toxicity PMID:27693355
- GET2: null, systematic mutation set, weak sensitivity PMID:14661025
- GET3: null, systematic mutation set PMID:21179023
- GGA1: null, systematic mutation set PMID:21179023
- GIP2: overexpression, systematic mutation set, exacerbates toxicity PMID:27693355
- GIP3: overexpression, systematic mutation set, exacerbates toxicity PMID:27693355
- GIS1: overexpression, systematic mutation set, exacerbates toxicity PMID:27693355
- GNP1 (glutamine permease GNP1): overexpression, systematic mutation set, exacerbates toxicity PMID:27693355
- GPH1: null, systematic mutation set, moderate sensitivity PMID:14661025
- GPI10: overexpression, systematic mutation set, exacerbates toxicity PMID:27693355
- GRR1: null, systematic mutation set, strong sensitivity PMID:14661025; overexpression, systematic mutation set, exacerbates toxicity PMID:27693355
- GRX3: overexpression, systematic mutation set, exacerbates toxicity PMID:27693355
- GRX4: overexpression, systematic mutation set, exacerbates toxicity PMID:27693355
- GSF2: null, systematic mutation set PMID:21179023
- GSM1: overexpression, systematic mutation set, exacerbates toxicity PMID:27693355
- GTA1: overexpression, systematic mutation set, exacerbates toxicity PMID:27693355
- GTT1: null, classical genetics PMID:32641451
- GYP1: null, systematic mutation set PMID:21179023
- HAA1: overexpression, systematic mutation set, exacerbates toxicity PMID:27693355
- HAL5: null, systematic mutation set PMID:21179023
- HAP4: overexpression, systematic mutation set, exacerbates toxicity PMID:27693355
- HBT1 (Hbt1p): null, systematic mutation set PMID:21179023
- HDA1: null, systematic mutation set, weak sensitivity PMID:14661025
- HEH2: overexpression, systematic mutation set, exacerbates toxicity PMID:27693355
- HEL1: overexpression, systematic mutation set, exacerbates toxicity PMID:27693355
- HHO1: null, systematic mutation set PMID:21179023
- HHT1: null, systematic mutation set PMID:21179023
- HIR1: null, systematic mutation set PMID:21179023
- HIR3: null, systematic mutation set PMID:21179023
- HLJ1: null, systematic mutation set PMID:21179023
- HMG1: null, homozygous diploid, systematic mutation set PMID:24360837
- HMT1: null, systematic mutation set PMID:21179023
- HOF1: overexpression, systematic mutation set, exacerbates toxicity PMID:27693355
- HOG1: null, systematic mutation set PMID:21179023
- HOS1: overexpression, systematic mutation set, exacerbates toxicity PMID:27693355
- HOS2: null, systematic mutation set PMID:21179023
- HRD1: null, systematic mutation set PMID:21179023; overexpression, systematic mutation set, exacerbates toxicity PMID:27693355
- HRP1: overexpression, systematic mutation set, exacerbates toxicity PMID:27693355
- HSC82: null, systematic mutation set, weak sensitivity PMID:14661025
- HSF1: overexpression, systematic mutation set, exacerbates toxicity PMID:27693355
- HSL1: null, systematic mutation set PMID:21179023
- HST1: null, systematic mutation set PMID:21179023
- HUL5: overexpression, systematic mutation set, exacerbates toxicity PMID:27693355
- HXK1: null, systematic mutation set PMID:21179023
- HXK2: null, systematic mutation set PMID:21179023
- HXT12 (pseudo): null, heterozygous diploid, systematic mutation set PMID:24360837; null, homozygous diploid, systematic mutation set PMID:24360837
- ICE2: null, systematic mutation set PMID:21179023
- ICS2: overexpression, systematic mutation set, exacerbates toxicity PMID:27693355
- IKS1: overexpression, systematic mutation set, exacerbates toxicity PMID:27693355
- ILV1: overexpression, systematic mutation set, exacerbates toxicity PMID:27693355
- INM1: overexpression, systematic mutation set, exacerbates toxicity PMID:27693355
- INO80: null, classical genetics PMID:39853180
- INP51: null, systematic mutation set PMID:21179023
- INP52: null, systematic mutation set PMID:21179023; overexpression, systematic mutation set, exacerbates toxicity PMID:27693355
- INP53: null, systematic mutation set PMID:21179023; overexpression, systematic mutation set, exacerbates toxicity PMID:27693355
- IOC3 (Ioc3p): null, systematic mutation set PMID:21179023
- IRC14: null, systematic mutation set, weak sensitivity PMID:14661025
- IRC3: overexpression, systematic mutation set, exacerbates toxicity PMID:27693355
- IRE1: null, homozygous diploid, systematic mutation set PMID:24360837; overexpression, systematic mutation set, exacerbates toxicity PMID:27693355
- IRS4: null, heterozygous diploid, systematic mutation set PMID:24360837
- ISC1: null, systematic mutation set, weak sensitivity PMID:14661025
- ISD11: null, heterozygous diploid, systematic mutation set PMID:24360837
- ISU1: null, heterozygous diploid, systematic mutation set PMID:24360837
- ITC1: null, systematic mutation set PMID:21179023
- ITT1: overexpression, systematic mutation set, exacerbates toxicity PMID:27693355
- IVY1: overexpression, systematic mutation set, exacerbates toxicity PMID:27693355
- JJJ1: null, classical genetics PMID:22851130
- JJJ2: null, classical genetics PMID:22851130
- KAP120: overexpression, systematic mutation set, exacerbates toxicity PMID:27693355
- KAP122: overexpression, systematic mutation set, exacerbates toxicity PMID:27693355
- KAP123: overexpression, systematic mutation set, exacerbates toxicity PMID:27693355
- KAP95: overexpression, systematic mutation set, exacerbates toxicity PMID:27693355
- KAR1: overexpression, systematic mutation set, exacerbates toxicity PMID:27693355
- KAR5: null, systematic mutation set PMID:21179023
- KAR9: overexpression, systematic mutation set, exacerbates toxicity PMID:27693355
- KEL3: overexpression, systematic mutation set, exacerbates toxicity PMID:27693355
- KES1: overexpression, systematic mutation set, exacerbates toxicity PMID:27693355
- KEX2: null, systematic mutation set, strong sensitivity PMID:14661025; overexpression, systematic mutation set, exacerbates toxicity PMID:27693355
- KGD2: null, homozygous diploid, systematic mutation set PMID:24360837
- KIP1: overexpression, systematic mutation set, exacerbates toxicity PMID:27693355
- KIP2: overexpression, systematic mutation set, exacerbates toxicity PMID:27693355
- KIP3 (tubulin-dependent ATPase KIP3): overexpression, systematic mutation set, exacerbates toxicity PMID:27693355
- KNS1: null, systematic mutation set PMID:21179023
- KRE1: null, systematic mutation set PMID:21179023
- LDB19: overexpression, systematic mutation set, exacerbates toxicity PMID:27693355
- LEM3: null, systematic mutation set PMID:21179023
- LEU2: overexpression, systematic mutation set, exacerbates toxicity PMID:27693355
- LRS4: null, systematic mutation set PMID:21179023
- LSB3: overexpression, systematic mutation set, exacerbates toxicity PMID:27693355
- LSG1: overexpression, systematic mutation set, exacerbates toxicity PMID:27693355
- LSM1: null, systematic mutation set PMID:21179023
- MAK10: null, systematic mutation set PMID:21179023
- MBP1 (transcription factor MBP1): overexpression, systematic mutation set, exacerbates toxicity PMID:27693355
- MCD4: overexpression, systematic mutation set, exacerbates toxicity PMID:27693355
- MDL1: overexpression, systematic mutation set, exacerbates toxicity PMID:27693355
- MED4: null, heterozygous diploid, systematic mutation set PMID:24360837
- MED7: null, heterozygous diploid, systematic mutation set PMID:24360837
- MFA1: null, heterozygous diploid, systematic mutation set PMID:24360837
- MGA1: overexpression, systematic mutation set, exacerbates toxicity PMID:27693355
- MGA2: overexpression, systematic mutation set, exacerbates toxicity PMID:27693355
- MHO1: overexpression, systematic mutation set, exacerbates toxicity PMID:27693355
- MHP1: overexpression, systematic mutation set, exacerbates toxicity PMID:27693355
- MID1: null, systematic mutation set PMID:21179023
- MIP6: overexpression, systematic mutation set, exacerbates toxicity PMID:27693355
- MKK1: null, systematic mutation set PMID:21179023; reduction of function, systematic mutation set PMID:34663920
- MLF3: overexpression, systematic mutation set, exacerbates toxicity PMID:27693355
- MLP1: null, systematic mutation set PMID:21179023
- MNL2: overexpression, systematic mutation set, exacerbates toxicity PMID:27693355
- MNN11: null, systematic mutation set PMID:21179023
- MNN4: overexpression, systematic mutation set, exacerbates toxicity PMID:27693355
- MNR2: overexpression, systematic mutation set, exacerbates toxicity PMID:27693355
- MOT3: overexpression, systematic mutation set, exacerbates toxicity PMID:27693355
- MPH1: overexpression, systematic mutation set, exacerbates toxicity PMID:27693355
- MRN1: overexpression, systematic mutation set, exacerbates toxicity PMID:27693355
- MRPL10: overexpression, systematic mutation set, exacerbates toxicity PMID:27693355
- MRPL28: null, systematic mutation set, strong sensitivity PMID:14661025
- MRS3: overexpression, systematic mutation set, exacerbates toxicity PMID:27693355
- MRX16: overexpression, systematic mutation set, exacerbates toxicity PMID:27693355
- MSA1 (Msa1p): null, classical genetics PMID:32641451
- MSC1: null, systematic mutation set PMID:21179023
- MSG5: overexpression, systematic mutation set, exacerbates toxicity PMID:27693355
- MSH6: null, systematic mutation set PMID:21179023
- MSI1: overexpression, systematic mutation set, exacerbates toxicity PMID:27693355
- MSN1: overexpression, systematic mutation set, exacerbates toxicity PMID:27693355
- MSN4 (stress-responsive transcriptional activator MSN4): reduction of function, systematic mutation set PMID:34663920
- MSN5: null, systematic mutation set PMID:21179023
- MST28: overexpression, systematic mutation set, exacerbates toxicity PMID:27693355
- MTC4: null, systematic mutation set PMID:21179023
- MUK1 (guanine nucleotide exchange factor MUK1): overexpression, systematic mutation set, exacerbates toxicity PMID:27693355
- MUM2: null, systematic mutation set PMID:21179023
- MUS81: null, systematic mutation set PMID:21179023
- MYO2: overexpression, systematic mutation set, exacerbates toxicity PMID:27693355
- MYO5: null, systematic mutation set PMID:21179023
- NAM8 (Nam8p): overexpression, systematic mutation set, exacerbates toxicity PMID:27693355
- NCL1: null, systematic mutation set, weak sensitivity PMID:14661025; null, systematic mutation set PMID:21179023
- NCP1: null, classical genetics PMID:10341423; null, heterozygous diploid, systematic mutation set PMID:24360837
- NDC1: overexpression, systematic mutation set, exacerbates toxicity PMID:27693355
- NDD1: overexpression, systematic mutation set, exacerbates toxicity PMID:27693355
- NDE1: null, systematic mutation set, moderate sensitivity PMID:14661025
- NDJ1 (Ndj1p): overexpression, systematic mutation set, exacerbates toxicity PMID:27693355
- NDT80: overexpression, systematic mutation set, exacerbates toxicity PMID:27693355
- NEO1 (aminophospholipid-translocating P4-type ATPase NEO1): overexpression, systematic mutation set, exacerbates toxicity PMID:27693355
- NEW1: null, systematic mutation set PMID:21179023
- NFI1: overexpression, systematic mutation set, exacerbates toxicity PMID:27693355
- NFS1: null, heterozygous diploid, systematic mutation set PMID:24360837
- NMD5: overexpression, systematic mutation set, exacerbates toxicity PMID:27693355
- NNF2 (Nnf2p): null, systematic mutation set PMID:21179023
- NOC2: overexpression, systematic mutation set, exacerbates toxicity PMID:27693355
- NOP16: null, systematic mutation set, weak sensitivity PMID:14661025
- NPL4 (nuclear protein localization protein 4): null, systematic mutation set PMID:21179023
- NPR1 (serine/threonine protein kinase NPR1): null, systematic mutation set PMID:21179023
- NPR2: null, systematic mutation set PMID:21179023
- NRP1 (Nrp1p): null, heterozygous diploid, systematic mutation set PMID:24360837
- NUP100: null, systematic mutation set PMID:21179023
- NUP42: overexpression, systematic mutation set, exacerbates toxicity PMID:27693355
- NUT1: null, systematic mutation set, moderate sensitivity PMID:14661025; null, systematic mutation set PMID:21179023
- OCA5: null, systematic mutation set, weak sensitivity PMID:14661025
